Organism: Saccharomyces cerevisiae S288C
Source: Saccharomyces Genome Database phenotype annotations

Genes whose perturbation gives this phenotype (1):
- CHS1 (chitin synthase CHS1): null, classical genetics, high osmolarity minimal media (1M sorbitol) PMID:2523889; null, classical genetics, succinate buffered minimal media PMID:2523889

Phenotype: chemical compound accumulation: normal (trypan blue)
Parent terms: is a chemical compound accumulation: normal
